Organism: Xenopus laevis
Source: Alliance of Genome Resources disease annotations
Evidence codes: IEA electronic annotation

Associated genes (1):
- nipa1.L (NIPA magnesium transporter 1 L homeolog): implicated via orthology, IEA based on NIPA1 (Hsa)

Disease: hereditary spastic paraplegia 6
A hereditary spastic paraplegia that is usually characterized by rapidly progressive and severe spastic paraplegia and has material basis in mutation in the NIPA1 gene on chromosome 15q11.2.
Identifier: DOID:0110811
Synonyms: autosomal dominant familial spastic paraplegia type 3; autosomal dominant spastic paraplegia 6; autosomal dominant spastic paraplegia type 6; familial spastic paraplegia, autosomal dominant 3; FSP3; NIPA1-related condition
Parent terms: is a autosomal dominant disease; is a hereditary spastic paraplegia
